Gene list: smooth muscle contractile fiber
Species: Homo sapiens
Database: Harmonizome dataset COMPARTMENTS Text-mining Protein Localization Evidence Scores
Description: The contractile fiber of smooth muscle cells. (Gene Ontology, GO_0030485)
Set type: cellular component
Association: protein-cellular component associations from automated text-mining of biomedical literature
Measurement: association by text-mining

Genes (18):
- ERG (ETS transcription factor ERG)
- TAC1 (tachykinin precursor 1)
- PTK7 (protein tyrosine kinase 7 (inactive))
- NPY (neuropeptide Y)
- BCAN (brevican)
- SLC3A2 (solute carrier family 3 member 2)
- FABP3 (fatty acid binding protein 3)
- GAL (galanin and GMAP prepropeptide)
- BCHE (butyrylcholinesterase)
- VIP (vasoactive intestinal peptide)
- TRIM37 (tripartite motif containing 37)
- PIWIL1 (piwi like RNA-mediated gene silencing 1)
- REN (renin)
- ITGA5 (integrin subunit alpha 5)
- ACE (angiotensin I converting enzyme)
- CALCA (calcitonin related polypeptide alpha)
- ITGA4 (integrin subunit alpha 4)
- TPM1 (tropomyosin 1)
